Dorsal hirsutism
Homo sapiens, Human Phenotype Ontology gene annotations

Abnormally increased hair growth in the lskin of the back.

Identifier: HP:0034042
Parent terms: is a Localized hirsutism

Genes with this phenotype in their diseases (2):
- WASHC4 (WASH complex subunit 4): intellectual developmental disorder, autosomal recessive 43 (OMIM:615817, 1/2)
- RPL10 (ribosomal protein L10): intellectual developmental disorder, X-linked, syndromic 35 (OMIM:300998, 1/4)
